CCR chemokine receptor binding
Mus musculus, Gene Ontology annotations

Binding to a CCR chemokine receptor.

Identifier: GO:0048020
Synonyms: beta chemokine receptor binding
Parent terms: is a chemokine receptor binding
Child terms with annotated genes: CCR1 chemokine receptor binding (8); CCR2 chemokine receptor binding (8); CCR3 chemokine receptor binding (5); CCR4 chemokine receptor binding (1); CCR5 chemokine receptor binding (8); CCR6 chemokine receptor binding (18); CCR7 chemokine receptor binding (2); CCR10 chemokine receptor binding (3)
Aspect: molecular function
Evidence codes: IBA biological aspect of ancestor; ISO sequence orthology

Genes annotated directly (2):
- Ccl19 (C-C motif chemokine ligand 19): enables, IBA; ISO
- Ccrl2 (C-C motif chemokine receptor-like 2): enables, ISO

Genes annotated directly: enables, IBA (20):
Ccl1 Ccl11 Ccl12 Ccl2 Ccl21a Ccl21b Ccl21c Ccl22 Ccl24 Ccl25 Ccl26 Ccl3 Ccl4 Ccl5 Ccl6 Ccl7 Ccl8 Ccl9 Cx3cl1 Xcl1

Further genes annotated to more specific terms (33):
Ccl17, Ccl20, Ccl27a, Ccr2, Cnih4, Creb3, Cxcl13, Defb1, Defb10, Defb11, Defb14, Defb15, Defb2, Defb3, Defb33, Defb34, Defb37, Defb38, Defb39, Defb4, Defb40, Defb5, Defb6, Defb7, Defb8,
Defb9, Jak1, Msmp, Nars1, Nes, Nup85, Stat1, Stat3
